# inositol hexakisphosphate 4-kinase activity

Organism: Aspergillus nidulans FGSC A4
Source: Gene Ontology annotations
Aspect: molecular function
Evidence codes: IEA electronic annotation

Catalysis of the reaction: ATP + 1D-myo-inositol hexakisphosphate = ADP + 4-diphospho-1D-myo-inositol (1,2,3,5,6)pentakisphosphate.

Genes annotated directly (1):
- ANIA_05797 (inositol polyphosphate kinase VIP1): enables, IEA

Identifier: GO:0000830
Parent terms: is a inositol hexakisphosphate kinase activity
